GO term: new growing cell tip
Species: Candida parapsilosis CDC317
Database: Gene Ontology annotations
Description: A cell tip that was newly formed at the last cell division, and that has started to grow after the cell has activated bipolar cell growth (i.e. in which new end take-off, NETO, has taken place). New end take-off is when monopolar cells initiate bipolar growth.
Identifier: GO:0035841
Synonyms: new cell tip after activation of bipolar cell growth; post-NETO new cell end; post-NETO new cell tip; post-new end take-off new cell tip
Parent terms: is a growing cell tip
Aspect: cellular component
Evidence codes: IEA electronic annotation

Genes annotated directly: located in, IEA (5):
FKS1, CMD1, RHO2, KIN2, PHR2
